Organism: Homo sapiens
Source: Harmonizome dataset Pathway Commons Protein-Protein Interactions
Set type: interacting protein
Association: protein-protein associations from low-throughput or high-throughput protein-protein interaction data
Measurement: association by data aggregation

Genes (1):
UBC

Set: IFT43
intraflagellar transport 43. This gene encodes a subunit of the intraflagellar transport complex A (IFT-A). IFT-A is a multiprotein complex that plays an important role in cilia assembly and maintenance by mediating retrograde ciliary transport. Mutations in this gene are a cause of cranioectodermal dysplasia-3 (CED3), also known as Sensenbrenner syndrome. Alternatively spliced transcript variants encoding multiple isoforms have been observed for this gene. [provided by RefSeq, Dec 2011] (NCBI Entrez Gene Database, 112752)
Link: http://www.ncbi.nlm.nih.gov/gene/112752
